negative regulation of phosphatase activity (GO:0010923)
Caenorhabditis elegans, WormEnrichr library GO Biological Process AutoRIF

Set type: genes linked to the term through PubMed papers that mention both

Genes (12):
daf-8, mpk-1, fem-1, fem-2, daf-2, fem-3, daf-16, daf-18, daf-7, age-1, daf-14, tra-2
